# pattern specification process

Organism: Bos taurus
Source: Gene Ontology annotations
Aspect: biological process
Evidence codes: IBA biological aspect of ancestor; IEA electronic annotation

Any developmental process that results in the creation of defined areas or spaces within an organism to which cells respond and eventually are instructed to differentiate.

Genes annotated directly: involved in, IBA (6):
OSR1, SMO, ACVR2A, ACVR2B, OSR2, APC

Genes annotated directly: involved in, IEA (5):
SHH CHRD LFNG GLI2 RFNG

Further genes annotated to more specific terms (126):
A0A3Q1ME67 A0AAF6ZDH4 ACVR1 ACVRL1 AIDA ASCL1 BHLHE40 BMP1 BMP4 BMPR1A C3 CCDC39 CCDC40 CDX2 CDX4 CELSR1 CELSR2 CER1 CFAP45 CFAP52 CFAP53 CITED2 CNOT3 COBL CRB2
DAW1 DLL1 DNAAF1 DNAAF11 DNAAF19 DNAAF4 DNAI1 DOP1B DSP DVL1 DVL2 ENG ENKUR FBXL15 FGF8 FOXB1 FOXC1 FOXC2 FOXH1 FOXJ1 FZD5 GATA4 GJA1 GREM1 HELT
HES1 HES2 HES4 HEY1 HEYL HOXA11 HOXA3 HOXA5 HOXA7 HOXB4 HOXB5 HOXB7 HOXC5 HOXC6 HOXC9 HOXD3 HOXD9 IHH IRX1 IRX2 IRX3 KRIT1 LEFTY1 LRP2 MEF2C
MEGF8 MEIS1 MEIS3 MESP1 MESP2 MICAL2 NANOG NBL1 NEK8 NEUROG1 NKX3-1 NODAL NOG NOTCH1 NOTCH2 NPHP3 NRP2 ODAD4 OOEP OTX2 PIERCE1 PIERCE2 PKD2 PLD6 PLXNA2
PRICKLE1 PTCH1 RIPPLY1 SEMA3C SIX2 SIX3 SMAD2 SSBP3 TASOR TBX18 TBX20 TDRD1 TDRD5 TDRD6 TDRD7 TDRKH TIFAB TIGD5 TLL1 TLL2 TMEM107 VANGL2 WNT1 WNT2B WNT5A
WNT7B

Identifier: GO:0007389
Parent terms: is a multicellular organismal process; part of multicellular organism development
Child terms with annotated genes: regionalization (124); segment specification (6); axis specification (33); specification of symmetry (47); embryonic pattern specification (27); cell fate commitment involved in pattern specification (1); neural plate pattern specification (3); specification of axis polarity (1); pattern specification involved in metanephros development (3)
